Elmo2
Mus musculus, miEAA, miRTarBase mature

microRNAs (4):
mmu-miR-10b-5p mmu-miR-10a-5p mmu-miR-339-5p mmu-miR-706
